microRNA set: inflammatory response (GO:0006954)
Species: Mus musculus
Database: miEAA, GO Annotations indirect mature

microRNAs (262):
mmu-let-7a-5p, mmu-let-7b-5p, mmu-let-7e-5p, mmu-let-7i-5p, mmu-miR-101a-3p, mmu-miR-105, mmu-miR-106a-5p, mmu-miR-106b-5p, mmu-miR-10a-5p, mmu-miR-10b-5p, mmu-miR-1188-5p, mmu-miR-1190, mmu-miR-1192, mmu-miR-1194, mmu-miR-1195, mmu-miR-1199-5p, mmu-miR-122-5p, mmu-miR-124-3p, mmu-miR-125a-5p, mmu-miR-125b-5p, mmu-miR-126a-5p, mmu-miR-128-3p, mmu-miR-129-1-3p, mmu-miR-129-2-3p, mmu-miR-129-5p,
mmu-miR-1306-5p, mmu-miR-130b-3p, mmu-miR-134-5p, mmu-miR-136-5p, mmu-miR-142a-3p, mmu-miR-143-3p, mmu-miR-146a-5p, mmu-miR-146b-5p, mmu-miR-148a-3p, mmu-miR-148b-3p, mmu-miR-149-5p, mmu-miR-150-5p, mmu-miR-152-3p, mmu-miR-155-5p, mmu-miR-15a-5p, mmu-miR-15b-5p, mmu-miR-16-5p, mmu-miR-17-5p, mmu-miR-181a-5p, mmu-miR-181b-5p, mmu-miR-182-5p, mmu-miR-186-5p, mmu-miR-188-5p, mmu-miR-1894-5p, mmu-miR-1896,
mmu-miR-1897-5p, mmu-miR-1906, mmu-miR-1907, mmu-miR-1912-3p, mmu-miR-1927, mmu-miR-1930-5p, mmu-miR-1933-3p, mmu-miR-193b-3p, mmu-miR-1941-5p, mmu-miR-1943-5p, mmu-miR-1955-3p, mmu-miR-195a-5p, mmu-miR-1960, mmu-miR-1968-5p, mmu-miR-1971, mmu-miR-1981-5p, mmu-miR-199a-3p, mmu-miR-19a-3p, mmu-miR-19b-3p, mmu-miR-1b-5p, mmu-miR-202-3p, mmu-miR-203-3p, mmu-miR-204-5p, mmu-miR-20a-5p, mmu-miR-210-3p,
mmu-miR-211-5p, mmu-miR-212-3p, mmu-miR-214-3p, mmu-miR-216a-5p, mmu-miR-216b-5p, mmu-miR-21a-5p, mmu-miR-22-3p, mmu-miR-221-3p, mmu-miR-222-3p, mmu-miR-223-3p, mmu-miR-23a-5p, mmu-miR-24-3p, mmu-miR-26a-5p, mmu-miR-26b-5p, mmu-miR-27a-3p, mmu-miR-27b-3p, mmu-miR-2861, mmu-miR-290a-5p, mmu-miR-291a-3p, mmu-miR-291b-3p, mmu-miR-292a-5p, mmu-miR-294-3p, mmu-miR-295-3p, mmu-miR-296-3p, mmu-miR-297a-5p,
mmu-miR-297b-3p, mmu-miR-298-5p, mmu-miR-29a-3p, mmu-miR-29b-1-5p, mmu-miR-29b-2-5p, mmu-miR-301b-3p, mmu-miR-302a-3p, mmu-miR-302b-3p, mmu-miR-302d-3p, mmu-miR-3059-5p, mmu-miR-3064-5p, mmu-miR-3065-5p, mmu-miR-3066-5p, mmu-miR-3069-3p, mmu-miR-3072-3p, mmu-miR-3073a-3p, mmu-miR-3074-1-3p, mmu-miR-3074-2-3p, mmu-miR-3081-3p, mmu-miR-3084-3p, mmu-miR-3085-3p, mmu-miR-3086-3p, mmu-miR-3087-3p, mmu-miR-3089-5p, mmu-miR-3095-3p,
mmu-miR-3097-3p, mmu-miR-3097-5p, mmu-miR-30a-5p, mmu-miR-30c-5p, mmu-miR-30e-5p, mmu-miR-31-5p, mmu-miR-3102-3p, mmu-miR-3102-5p, mmu-miR-3103-3p, mmu-miR-3110-5p, mmu-miR-3112-5p, mmu-miR-322-5p, mmu-miR-324-3p, mmu-miR-327, mmu-miR-329-3p, mmu-miR-33-5p, mmu-miR-335-3p, mmu-miR-335-5p, mmu-miR-339-5p, mmu-miR-340-5p, mmu-miR-342-5p, mmu-miR-343, mmu-miR-344d-3p, mmu-miR-344e-3p, mmu-miR-3470b,
mmu-miR-3471, mmu-miR-3473c, mmu-miR-3473d, mmu-miR-3475-3p, mmu-miR-34b-5p, mmu-miR-351-5p, mmu-miR-3572-3p, mmu-miR-361-5p, mmu-miR-362-3p, mmu-miR-362-5p, mmu-miR-363-5p, mmu-miR-370-3p, mmu-miR-376b-3p, mmu-miR-377-3p, mmu-miR-378a-3p, mmu-miR-378b, mmu-miR-380-5p, mmu-miR-410-3p, mmu-miR-410-5p, mmu-miR-425-5p, mmu-miR-431-5p, mmu-miR-432, mmu-miR-448-3p, mmu-miR-450b-5p, mmu-miR-466a-3p,
mmu-miR-466b-3p, mmu-miR-466b-5p, mmu-miR-466c-3p, mmu-miR-466c-5p, mmu-miR-466d-3p, mmu-miR-466d-5p, mmu-miR-466e-3p, mmu-miR-466f-3p, mmu-miR-466g, mmu-miR-466i-3p, mmu-miR-466i-5p, mmu-miR-466k, mmu-miR-466l-3p, mmu-miR-466l-5p, mmu-miR-466m-3p, mmu-miR-466n-3p, mmu-miR-466o-3p, mmu-miR-466o-5p, mmu-miR-466p-3p, mmu-miR-466q, mmu-miR-467f, mmu-miR-467g, mmu-miR-470-5p, mmu-miR-489-3p, mmu-miR-495-3p,
mmu-miR-497a-5p, mmu-miR-501-5p, mmu-miR-5101, mmu-miR-511-5p, mmu-miR-5114, mmu-miR-5125, mmu-miR-5127, mmu-miR-5129-5p, mmu-miR-5133, mmu-miR-5135, mmu-miR-539-5p, mmu-miR-541-5p, mmu-miR-5627-5p, mmu-miR-574-5p, mmu-miR-582-3p, mmu-miR-665-3p, mmu-miR-666-3p, mmu-miR-668-3p, mmu-miR-669a-3-3p, mmu-miR-669a-3p, mmu-miR-669b-5p, mmu-miR-669c-3p, mmu-miR-669e-5p, mmu-miR-669f-3p, mmu-miR-669h-3p,
mmu-miR-669i, mmu-miR-669j, mmu-miR-669k-3p, mmu-miR-669m-3p, mmu-miR-669o-3p, mmu-miR-673-5p, mmu-miR-674-5p, mmu-miR-687, mmu-miR-690, mmu-miR-692, mmu-miR-7017-5p, mmu-miR-705, mmu-miR-706, mmu-miR-709, mmu-miR-717, mmu-miR-741-3p, mmu-miR-743a-3p, mmu-miR-743b-3p, mmu-miR-758-3p, mmu-miR-759, mmu-miR-760-3p, mmu-miR-761, mmu-miR-7a-5p, mmu-miR-7b-5p, mmu-miR-802-5p,
mmu-miR-804, mmu-miR-874-3p, mmu-miR-876-5p, mmu-miR-881-3p, mmu-miR-883a-5p, mmu-miR-9-5p, mmu-miR-92a-2-5p, mmu-miR-93-5p, mmu-miR-96-3p, mmu-miR-96-5p, mmu-miR-98-5p, mmu-miR-99b-5p
